salivary gland development
Mus musculus, miEAA, miRPathDB GO Biological process mature

microRNAs (2):
mmu-miR-186-5p mmu-miR-142a-5p
